Organism: Homo sapiens
Source: Harmonizome dataset DGIdb Drug Targets 2026
Set type: drug
Association: protein-drug associations by data aggregation and curation
Measurement: association by data aggregation

Genes (11):
- PDE4C (phosphodiesterase 4C)
- PDE4A (phosphodiesterase 4A)
- PDE4B (phosphodiesterase 4B)
- PDE4D (phosphodiesterase 4D)
- GABRE (gamma-aminobutyric acid type A receptor subunit epsilon)
- GABRG1 (gamma-aminobutyric acid type A receptor subunit gamma1)
- GABRB1 (gamma-aminobutyric acid type A receptor subunit beta1)
- GABRB2 (gamma-aminobutyric acid type A receptor subunit beta2)
- GABRG3 (gamma-aminobutyric acid type A receptor subunit gamma3)
- GABRA3 (gamma-aminobutyric acid type A receptor subunit alpha3)
- GABRA2 (gamma-aminobutyric acid type A receptor subunit alpha2)

Gene list: ETAZOLATE
Link: https://dgidb.org/results?searchType=drug&searchTerms=ETAZOLATE
